Organism: Rattus norvegicus
Source: miEAA, GO Annotations indirect mature

microRNAs (1):
- rno-miR-139-5p

microRNA set: dynein intermediate chain binding (GO:0045505)
